GRHL2 (grainyhead like transcription factor 2)
Homo sapiens, ChEA3 tissue library, lung

Content: genes co-expressed with the factor in samples of this tissue

Co-expressed genes (300):
ESRP1 NHSL3 ST14 RBBP8NL HOOK1 CDC42BPG SPINT1 PPL EVPL PLEKHA7 FHIP1A SPTBN2 BSPRY MAL2 SACK1H LAD1 ARHGEF16 ARHGEF34P PROM2 CLDN7 CDS1 DLG3 CDC50B PRSS22 ELMO3
CDH1 TACSTD2 ESRP2 PTPRF KRT19 AIF1L EPN3 RAB25 NTN1 ARHGEF5 CTAGE8 CAMSAP3 EPS8L1 SCNN1A CLDN4 ARHGAP8 TTC9 JUP TMPRSS13 KDF1 TNFRSF21 PAK6 EPCAM CBLC TMC4
RIPK4 MYO5B PLEKHG6 PCDH1 MST1R MYH14 CTNND1 LSR TJP2 EPPK1 GALNT3 CYB561 NECTIN4 B3GNT3 MUC20 MROH6 TMPRSS4 CCDC120 TRIM29 CELSR1 MYO6 ADGRF1 AC012501.3 MAPK13 SHROOM3
AP1M2 BICDL2 KCNK1 PTPRU FUT3 IGSF9 TGFA PITPNM3 SRMS OVOL2 KLK6 KIAA1671 ARHGAP32 HS6ST2 RP1-4G17.5 CAPN1 LRATD2 CNKSR1 RHPN1 SERTAD4 KLF5 F11R FOXA1 RCC2 PATJ
CLDN9 TRIM2 RBM47 PKP3 IRF6 C6orf132 VGLL1 DLG1 OBSL1 MAGEF1 MAB21L4 LRP5 TNK1 LY6D CNNM4 DSG2 TINAGL1 KRT13 LTBP3 LRRC1 TCF20 AGRN CDH3 SPINT2 PRRC2B
ARHGEF19 RAI1 TJP3 VWA1 SMPDL3B DDR1 THNSL2 ALDH1A3 ARHGEF35 MARK2 P2RY2 ILDR1 FER1L4 NAT2 PKP2 SH3GLB2 WNK2 MYO1D AGAP1 TET3 SFN EPS8 PICK1 EPS8L2 SOWAHB
FNBP1L MAP3K9 EXOC3 SH3YL1 KLK5 SSH3 RP11-2C24.9 ZNF512B EPHX3 TAB3 BAIAP2L1 OVOL1 PTGFRN AMOT RYK TUFT1 BCL9 NUMA1 ANKS6 JAG2 KIAA1217 BCR RARG ZNF750 MUC4
SMARCA4 NIPBL PKP4 MAGEA3 GJB3 DDI2 LMTK3 RNF224 EPHA1 PPP2R3A CHD4 DROSHA RP11-565P22.6 BAIAP2 MUC16 C1orf226 SACK1B SCRIB KLK8 LRBA LGALS3BP ITPR3 CYP2J2 CMTM4 PANX2
IQANK1 MMP15 SAMD12 PACSIN2 CLSTN1 ADAM15 SREBF2 GREP1 PRRG4 PRSS8 SOX15 TRAF4 LAMA5 INHBB GALNT7 EVPLL KRTCAP3 SLC29A2 RAB17 TTC22 MBOAT1 TMEM139 TRIM17 PPP1R13L MUC20P1
BRPF3 EPB41L4B CHMP4C CRABP2 ABCC5 NECTIN1 GTF2I FAM110C WNT9A BAG6 IGSF3 TTLL12 LYPD3 SEMA4B EIF4G1 UGT1A3 GLB1L2 NKX1-2 STX19 CCDC6 PAX9 B4GALNT3 SLC25A10 GRHL3 ACP6
MAGEA6 CTD-2509G16.3 CDK18 ANXA8 CTAGE15 PALM3 AMN SH3RF1 MYO5C FBXL19 CTAGE4 PTPN3 TANC2 HUWE1 KLK4 CNOT12 GPR158 PRKCI RABGAP1 GRIN1 RNF223 AFDN ARHGAP39 MB RP11-706C16.13
LYPD6B KCNS3 NFRKB CD2AP MAGEA2B SAPCD2 SESTD1 TMEM63A UBR5 PLXNB2 CACNG4 MAL PPP1R26 LEMD1 PPP1R13B TNRC18 GPR78 VANGL1 FASN MEX3D TENT4A PAK1 ALDH5A1 MICALL1 ARHGAP5
